Relations of Homo sapiens SKI in curated interaction databases, through Pathway Commons

SKI interacts with ACTB (BioGRID) [PMID 25670202]; ACTBL2 (BioGRID) [PMID 25670202]; AGO2 (BioGRID) [PMID 32414810]; AGRN (BioGRID) [PMID 25670202]; AHNAK (BioGRID) [PMID 25670202]; AKT1 (BioGRID) [PMID 19875456]; AKT2 (BioGRID) [PMID 19875456]; AR (IntAct/BioGRID) [PMID 33640491]; ARK2C (IntAct/DIP) [PMID 23610558]; ARMC8 (BioGRID) [PMID 33961781]; ATP1A1 (BioGRID) [PMID 25670202]; ATP2A2 (BioGRID) [PMID 25670202]; ATP5F1A (BioGRID) [PMID 25670202]; ATP5F1B (BioGRID) [PMID 25670202]; ATP5PO (BioGRID) [PMID 25670202]; AXIN1 (BioGRID) [PMID 21795712]; CAD (BioGRID) [PMID 25670202]; CCT3 (BioGRID) [PMID 25670202]; CELA2A (BioGRID) [PMID 33961781]; CIC (BioGRID) [PMID 29844126]; COPB1 (BioGRID) [PMID 25670202]; DCAF7 (BioGRID) [PMID 25670202]; DDX5 (BioGRID) [PMID 25670202]; DIAPH1 (BioGRID) [PMID 25670202]; DYNC1H1 (BioGRID) [PMID 25670202].
SKI interacts with DYRK1B (IntAct/BioGRID) [PMID 23602568]; EPPK1 (BioGRID) [PMID 25670202]; ESR1 (BioGRID) [PMID 22227247]; EYA3 (BioGRID) [PMID 19008232]; GATA1 (BioGRID) [PMID 15542823]; GID8 (BioGRID) [PMID 33961781]; GLI2 (BioGRID/HPRD) [PMID 12435627]; GLI3 (BioGRID/HPRD) [PMID 12435627]; GRPEL1 (BioGRID) [PMID 33961781]; H4C1 (BioGRID) [PMID 30804502]; H4C11 (BioGRID) [PMID 30804502]; H4C12 (BioGRID) [PMID 30804502]; H4C13 (BioGRID) [PMID 30804502]; H4C14 (BioGRID) [PMID 30804502]; H4C15 (BioGRID) [PMID 30804502]; H4C16 (BioGRID) [PMID 30804502]; H4C2 (BioGRID) [PMID 30804502]; H4C3 (BioGRID) [PMID 30804502]; H4C4 (BioGRID) [PMID 30804502]; H4C5 (BioGRID) [PMID 30804502]; H4C6 (BioGRID) [PMID 30804502]; H4C8 (BioGRID) [PMID 30804502]; H4C9 (BioGRID) [PMID 30804502]; HADHA (BioGRID) [PMID 25670202]; HADHB (BioGRID) [PMID 25670202].
SKI interacts with HDAC1 (IntAct) [PMID 10049357]; HDAC3 (IntAct/BioGRID) [PMID 16987993, 17621263, 19032343, 19341714]; HIPK2 (BioGRID/HPRD) [PMID 12874272]; HNF4A (BIND) [PMID 14988562]; HNRNPL (BioGRID) [PMID 28611215]; HNRNPM (BioGRID) [PMID 25670202]; HS3ST4 (BioGRID) [PMID 33961781]; HSP90AB1 (BioGRID) [PMID 25670202]; HSPA1L (BioGRID) [PMID 25670202]; HSPA5 (BioGRID) [PMID 25670202]; HSPA6 (BioGRID) [PMID 25670202]; HSPA8 (BioGRID) [PMID 25670202]; HSPA9 (BioGRID) [PMID 25670202]; HSPD1 (BioGRID) [PMID 25670202]; HSPG2 (BioGRID) [PMID 25670202]; IQCJ-SCHIP1 (BioGRID) [PMID 33961781]; ITGB4 (BioGRID) [PMID 25670202]; JUN (BioGRID/HPRD) [PMID 12034730]; KLF15 (IntAct/BioGRID) [PMID 35140242]; KRT37 (BioGRID) [PMID 33961781]; LATS2 (BioGRID) [PMID 25670202]; LDHA (BioGRID) [PMID 25670202]; LTBR (IntAct/BioGRID) [PMID 26186194, 28514442, 33961781]; MAEA (BioGRID) [PMID 33961781]; MECP2 (BioGRID/HPRD) [PMID 11441023].
SKI interacts with MERTK (BioGRID) [PMID 25670202]; MKLN1 (BioGRID) [PMID 33961781]; MOB1A (BioGRID) [PMID 25670202]; MOB1B (BioGRID) [PMID 25670202]; MVP (BioGRID) [PMID 25670202]; MYB (BioGRID) [PMID 14761981]; NCL (BioGRID) [PMID 25670202]; NCOR1 (IntAct/BioGRID/HPRD) [PMID 10049357, 11430826, 12764135, 14525983, 19032343]; NCOR2 (IntAct) [PMID 19032343]; NFIX (BioGRID/HPRD) [PMID 9380514]; NLK (IntAct/BioGRID) [PMID 23602568]; NPM1 (BioGRID) [PMID 16424870, 19341714]; PABPC1 (BioGRID) [PMID 25670202]; PABPC4 (BioGRID) [PMID 25670202]; PAX3 (IntAct) [PMID 26977879]; PCNA (BioGRID) [PMID 25670202]; PFKP (BioGRID) [PMID 25670202]; PLEC (BioGRID) [PMID 25670202]; PML (BioGRID/HPRD) [PMID 11430826, 16424870, 19341714]; PPM1B (BioGRID) [PMID 25670202]; PRDM16 (BioGRID) [PMID 19049980]; PRDX1 (BioGRID) [PMID 25670202]; PRKDC (BioGRID) [PMID 25670202]; PRMT1 (BioGRID) [PMID 34728620]; PRMT5 (IntAct/BioGRID) [PMID 19032343].
SKI interacts with PYGB (BioGRID) [PMID 25670202]; RACK1 (BioGRID) [PMID 25670202]; RALBP1 (IntAct/BioGRID) [PMID 28514442, 33961781]; RANBP9 (BioGRID) [PMID 25670202]; RARA (BioGRID) [PMID 16424870, 19341714]; RB1 (BioGRID) [PMID 9988677]; RB1CC1 (BioGRID) [PMID 21795712]; RIGI (BioGRID) [PMID 32513696]; RMND5A (IntAct/BioGRID) [PMID 28514442, 29911972, 33961781]; RNF111 (BioGRID) [PMID 17510063, 18451154, 23530056]; RPL12 (BioGRID) [PMID 25670202]; RPL14 (BioGRID) [PMID 25670202]; RPL18 (BioGRID) [PMID 25670202]; RPL30 (BioGRID) [PMID 25670202]; RPL4 (BioGRID) [PMID 25670202]; RPLP0 (BioGRID) [PMID 25670202]; RPS16 (BioGRID) [PMID 25670202]; RPS27A (DIP) [PMID 23610558]; RPS3 (BioGRID) [PMID 25670202]; RPS4X (BioGRID) [PMID 25670202]; S100A7A (BioGRID) [PMID 33961781]; SAV1 (BioGRID) [PMID 25670202]; SCHIP1 (BioGRID) [PMID 33961781]; SERPINA3 (BioGRID) [PMID 33961781]; SERPINB3 (BioGRID) [PMID 33961781].
SKI interacts with SERPINB4 (BioGRID) [PMID 33961781]; SHARPIN (BioGRID) [PMID 29227283]; SIAH2 (BioGRID) [PMID 20691163]; SIN3A (IntAct/BioGRID/HPRD) [PMID 10049357, 10823891, 11430826, 14525983, 21149449]; SIRT1 (BioGRID) [PMID 21149449]; SIX1 (BioGRID) [PMID 19008232]; SKIL (BioGRID/HPRD) [PMID 9927733, 12764135, 16959829, 25059663, 33961781]; SLC25A13 (BioGRID) [PMID 25670202]; SLC25A4 (BioGRID) [PMID 25670202]; SLC25A5 (BioGRID) [PMID 25670202]; SLC25A6 (BioGRID) [PMID 25670202]; SMAD1 (BioGRID) [PMID 12426322, 12874272, 14699069]; SMAD2 (BIND/IntAct/BioGRID) [PMID 10485843, 10575014, 10811875, 12034730, 12732634, 12764135 and 13 more]; SMAD3 (BIND/IntAct/BioGRID/HPRD) [PMID 10485843, 10575014, 10811875, 11306568, 12154125, 12426322 and 13 more]; SMAD4 (BIND/IntAct/BioGRID/HPRD) [PMID 10485843, 10531062, 10575014, 12419246, 12732634, 12764135 and 16 more]; SMAD5 (BioGRID) [PMID 14699069]; SMURF2 (BioGRID) [PMID 28468752]; SNW1 (BioGRID/HPRD) [PMID 9569025, 11522815]; SPI1 (BioGRID) [PMID 17621263]; SQOR (BioGRID) [PMID 25670202]; SQSTM1 (BioGRID) [PMID 25670202]; STK38 (BioGRID) [PMID 25670202]; STK38L (BioGRID) [PMID 25670202]; TBL1XR1 (IntAct/BioGRID) [PMID 19032343]; TBR1 (IntAct/BioGRID) [PMID 35140242].
SKI interacts with TCP1 (BioGRID) [PMID 25670202]; TEAD1 (BioGRID) [PMID 25670202]; TEAD4 (BioGRID) [PMID 25670202]; TGFBR1 (BioGRID) [PMID 20959473]; TLX2 (IntAct/BioGRID) [PMID 35140242]; TP53 (BioGRID) [PMID 21149449]; TRIM25 (BioGRID) [PMID 29117863]; TRIM28 (BioGRID) [PMID 14761981]; TRIM33 (BioGRID) [PMID 31753913]; TRIM37 (BioGRID) [PMID 32916597]; TUBA1A (BioGRID) [PMID 25670202]; TUBA1B (BIND/BioGRID) [PMID 15806149, 25670202]; TUBA4A (BioGRID) [PMID 25670202]; TUBB (BioGRID) [PMID 25670202]; TUBB2A (BioGRID) [PMID 25670202]; TUBB6 (BioGRID) [PMID 25670202]; TUFM (BioGRID) [PMID 25670202]; UBA52 (DIP) [PMID 23610558]; UBB (DIP) [PMID 23610558]; UBC (IntAct/DIP) [PMID 23610558]; UBE2I (BioGRID) [PMID 22411991]; UBR3 (BioGRID) [PMID 33961781]; UQCRC2 (BioGRID) [PMID 25670202]; VIRMA (BioGRID) [PMID 29507755]; WDR26 (BioGRID) [PMID 25670202, 33961781].
SKI interacts with WDR77 (BioGRID) [PMID 28977470]; ZMYND19 (BioGRID) [PMID 33961781]; ZRANB1 (BioGRID) [PMID 35944360].
SKI is in a complex with HDAC1 (CORUM) [PMID 10049357, 10575014, 11752591]; NCOR1 (CORUM) [PMID 10049357, 10485843]; SIN3A (CORUM) [PMID 10049357, 10575014]; SKIL (CORUM) [PMID 10485843]; SMAD2 (CORUM) [PMID 10485843, 11752591, 17283070]; SMAD3 (CORUM) [PMID 10485843, 10575014, 11752591, 17283070]; SMAD4 (CORUM) [PMID 10485843, 10575014, 11752591, 17283070].